Organism: Candida albicans SC5314
Source: Gene Ontology annotations
Aspect: biological process
Evidence codes: IBA biological aspect of ancestor

Genes annotated directly (2):
- CAALFM_C203360WA (AMP deaminase): involved in, IBA
- CAALFM_C700060CA (adenylate kinase): involved in, IBA

Further genes annotated to more specific terms (3):
ADE12, ADE13, APT1

GO term: AMP metabolic process
The chemical reactions and pathways involving AMP, adenosine monophosphate.
Identifier: GO:0046033
Synonyms: AMP metabolism
Parent terms: is a purine ribonucleotide metabolic process; is a purine ribonucleoside monophosphate metabolic process
Child terms with annotated genes: AMP biosynthetic process (3)
